calcium ion binding (GO:0005509)
Caenorhabditis elegans, WormEnrichr library GO Molecular Function AutoRIF Predicted zscore

Set type: genes predicted for the term from their co-expression with genes already linked to it

Genes (200):
twk-17 snt-4 unc-18 nca-2 frm-8 kvs-3 atln-2 daf-37 nep-11 unc-9 avr-14 cal-4 F21D12.3 F20D6.8 pde-4 T12A7.2 arrd-6 gbb-2 unc-13 rpy-1 inx-1 H10E21.5 cha-1 mpz-1 egl-19
F28E10.1 npr-2 ilcr-1 nlp-14 unc-43 ptp-3 F19C6.3 cmk-1 egl-10 unc-49 DH11.5 qui-1 twk-2 gbb-1 camt-1 mef-2 twk-43 jph-1 dmsr-1 nlp-8 slo-2 glc-3 H01G02.3 gpcp-1 flp-9
unc-79 pitp-1 tmc-1 npr-3 T13H5.1 cla-1 K05F1.6 VM106R.1 trp-1 abts-3 unc-1 bug-1 kcc-2 kcnl-1 gpa-7 ckr-2 lgc-39 dop-5 sue-1 rgs-6 nep-26 cdka-1 gpa-3 trp-2 rimb-1
tag-180 dop-2 unc-16 ckk-1 lgc-56 ZK265.7 tyra-3 rab-3 clip-1 seb-3 arcp-1 lge-1 dgk-3 exp-2 cest-19 pll-1 ccb-1 unc-58 dlk-1 srsy-2 frpr-9 lin-14 apt-9 mfsd-6 lim-9
jnk-1 mec-1 clh-2 dgk-1 xbx-5 unc-14 prhg-1 amt-3 lfi-1 dgk-5 rga-6 F10E7.9 pghm-1 cab-1 unc-10 F54G2.1 egl-21 eat-4 lev-10 glr-5 pdfr-1 tbc-16 lgc-58 glb-24 lec-3
dop-1 shl-1 nrx-1 T28D6.5 saeg-1 F32B5.7 unc-103 hif-1 C03H5.6 nep-21 ubc-17 gar-2 unc-25 W05H12.1 ceh-18 tom-1 mgl-3 jip-1 frm-3 nhr-1 cah-6 rbf-1 nhr-88 scd-2 egl-2
ida-1 sbt-1 unc-73 dmsr-8 glb-25 ptl-1 snt-1 unc-77 nssp-70 tpa-1 unc-64 egl-8 madd-4 kcnl-2 unc-36 daf-5 mgl-2 npr-28 klp-4 unc-7 unc-41 kcnl-3 ZC581.9 syd-1 sul-2
unc-80 plc-1 cpna-5 olrn-1 ncx-4 kin-1 unc-2 marc-5 acy-2 C26D10.6 Y54G2A.26 gar-1 trk-1 aat-5 sipa-1 tbc-8 unc-104 slo-1 rhgf-1 pde-1 dyn-1 npr-16 aex-3 tax-6 nrsn-1
